Organism: Homo sapiens
Source: ChEA3 tissue library, upper GI
Content: genes co-expressed with the factor in samples of this tissue

Co-expressed genes (300):
ST13P10, RP11-569D9.5, POU4F1, AC007325.1, GAPDHP72, RPL29P2, ZKSCAN8P1, RPL7AP33, RP11-608O8.2, ZNF384, AKR1E2, NPFF, CNN2P9, CA10, RP11-289I10.2, CFAP141, IZUMO2, AADACL3, PIGPP2, MAGEE2, EDDM3A, ETF1P1, RP11-1348G14.7, RP11-6K23.1, CTD-2311A18.1,
FGF17, FAM27E2, MTNR1A, RP11-474C8.5, ZBBX, LINC03043, RPL35AP19, THAP12P6, KRT8P15, CTC-281F24.2, POLR2D, RP11-3D23.1, RP1-161N10.1, RP11-747H12.5, RP11-674I16.2, XXBAC-BPG32J3.22, MAPK15, MTND5P5, RP11-133K1.1, CFAP91, SDR16C6P, TSGA10, DNAJC19P5, ANP32BP1, HNRNPA1P57,
APC2, RP11-173A6.2, NATP, CCDC17, PRR9, LCNL1, RP11-331F4.4, CDKL4, AC018892.3, CDHR4, NKX2-4, TRIM51, ERICH3, LRRC71, RPSAP9, CGREF1, RPL12P34, ZNF469, RPL24P4, RSPH10B, PRR7, RP11-692N5.2, RP11-175P19.2, RP1-96H9.5, PCDHA12,
RPL21P65, TMEM190, RPL23AP96, SH3GL3, RP11-481N16.1, HSPE1P25, RPS17P2, TMEM231, TMEM174, KATNBL1P6, KIRREL2, ZNF229, DDX11L9, GPR3, DNAAF2, GGT8P, EFHB, TTC23L, CLEC18C, DNAAF1, ZNF859P, CIROZ, RPGRIP1L, RP5-1118D24.2, AC026348.1,
NPM1P52, LRRIQ1, ZNF689, CIB4, USP29, RPSAP14, UBR1, PDCL3P4, IQSEC2, NELFA, HOXA7, MUC15, SMS, LRRC14, DNAI1, USP26, EPHA5, DNAH10, ARMC3, DRC12, RPL23P11, RP1, PARP8, CD164L2, CFAP100,
TLK2P1, RPSAP49, RNF4, RP11-3K24.1, BEST4, CLDN9, ZRSR2P1, AADAC, HSP90AA6P, AIRE, BBOF1, METTL18, ODAD3, DIO1, CFAP47, FGD5P1, PRPF4, RPS17P5, ADGB, EEF1B2P4, PSENEN, PSEN1, RP11-21M7.2, FAM86JP, RNASE4,
GNAZ, DNAH7, TMEM151B, RP11-331G2.6, CACYBPP1, H2BC20P, CATSPERQ, RP11-290L7.3, LDLRAD1, PNKDP1, PPIAP13, AC079834.1, SLC16A6P1, EPB41L4B, CFAP44, LRRC39, MANEAL, CTAGE7P, USP9YP12, HYDIN, RPL23AP21, BZW1P2, BANF1P1, HERC5, DAZAP2,
Z83313.1, SERPINE3, RP11-508N12.3, DENND6B, FANK1, AC011742.5, C2orf72, TMEM267, SLC7A2, NEK5, LL0XNC01-116E7.5, SLF1, RP11-466F5.9, RP11-175B9.2, RPL17P3, CSDC2, RPL30P3, SRCIN1, KRT8P45, ASXL3, LRRC55, CCDC78, RPL19P18, CCDC24, ALG1L1P,
DYNC2H1, RP1-290I10.2, FXYD3, GPAT2, RP11-468H14.1, RGS22, CALB1, RPL7L1P3, RD3, MKX, C1orf198, RP11-45P15.2, RP11-433P17.1, STX4, SNRPD2P1, RP11-229A12.2, OR7E126P, RPS3AP23, LPCAT4, RP11-340E6.1, RP11-546B8.3, ANKRD66, TPT1P11, ACTL6B, RP3-418A9.3,
RP11-296O14.2, SERF1B, RPL32P33, RP6-218J18.2, TNNI3, AC002056.3, RP11-641C17.4, NFIL3, CFAP157, DOK7, PRH1-PRR4, MADCAM1, SYS1, CDH12P2, RP6-159A1.2, CTB-50E14.5, RFX2, PTMAP6, RPS15P9, JMJD6, RP11-364B14.3, KRT8P37, WFDC8, PTRH1, AKAP9,
AC104651.2, ASTN1, NF1P3, NODAL, STXBP1, ERLN, COX4I1P2, ANKRD26P3, PRSS30P, RPL7P49, ZNF554, IL2RA, ARL2-SNX15, TMEM59, RP11-1G11.2, NME5, CDHR3, RUFY2, RPS27P20, ANKUB1, RP1-49C23.1, GAPDHP64, CFAP70, SLC2A12, LRWD1,
SLC35E4, CIMAP1B, NF1P5, PRPSAP1, DTHD1, ANP32CP, AMY1C, ZNRF3, RP13-177J6.3, DGCR5, TCAF1, RP11-244H3.4, NPM1P46, RPSAP10, RP11-65E22.2, RSPH9, ASXL2, KIF27, GALNT17, CES1, CNTFR, EFHC1, GOLGA8H, NPM1P21, RNF212B

Transcription factor: ZNF473 (zinc finger protein 473)
